protein sumoylation (GO:0016925)
Drosophila melanogaster, FlyEnrichr library GO Biological Process GeneRIF Predicted zscore

Set type: genes predicted for the term from their co-expression with genes already linked to it

Genes (10):
- cos (costa)
- Prp40 (pre-mRNA processing factor 40)
- fu (fused)
- pea (peanuts)
- snama (something that sticks like glue)
- BubR1 (Bub1-related kinase)
- Incenp (Inner centromere protein)
- emb (embargoed)
- ebi (ebi)
- FLASH (FLICE-associated huge protein)
